# glycosylphosphatidylinositol-N-acetylglucosaminyltransferase (GPI-GnT) complex

Organism: Danio rerio
Source: Gene Ontology annotations
Aspect: cellular component
Evidence codes: IBA biological aspect of ancestor; IEA electronic annotation

An enzyme complex that catalyzes the transfer of GlcNAc from UDP-GlcNAc to an acceptor phosphatidylinositol, the first step in the production of GPI anchors for cell surface proteins. The complex contains PIG-A, PIG-C, PIG-H, PIG-Q, PIG-P, and DPM2 in human, and Eri1p, Gpi1p, Gpi2p, Gpi15p, Gpi19p, and Spt14p in budding yeast.

Genes annotated directly (1):
- piga (phosphatidylinositol glycan anchor biosynthesis, class A): part of, IEA; IBA

Identifier: GO:0000506
Synonyms: GPI-GlcNAc transferase complex; GPI-GnT complex; GPI-N-acetylglucosaminyltransferase complex
Parent terms: is a membrane protein complex; is a endoplasmic reticulum protein-containing complex; is a transferase complex; part of endoplasmic reticulum membrane
